ZNF468 (Homo sapiens): relations recorded in curated interaction databases

ZNF468 interacts with AATF (IntAct/BioGRID) [PMID 21988832]; BMP2K (IntAct) [PMID 35452674]; MEPCE (BioGRID) [PMID 29845934]; NHERF1 (IntAct/BioGRID) [PMID 21988832]; RBM39 (BioGRID) [PMID 28302793]; RNF4 (BioGRID) [PMID 29180619]; TRIM28 (BioGRID) [PMID 33961781].